microRNA set: cardiac muscle contraction (GO:0060048)
Species: Mus musculus
Database: miEAA, GO Annotations indirect mature

microRNAs (111):
mmu-miR-669f-5p, mmu-miR-135a-5p, mmu-miR-425-5p, mmu-miR-370-3p, mmu-miR-10a-5p, mmu-miR-27a-3p, mmu-miR-185-5p, mmu-miR-31-5p, mmu-miR-466f, mmu-miR-466d-5p, mmu-miR-466e-3p, mmu-miR-466n-3p, mmu-miR-344d-3p, mmu-miR-23b-3p, mmu-miR-495-3p, mmu-miR-146a-5p, mmu-miR-145a-5p, mmu-miR-466j, mmu-miR-363-5p, mmu-miR-26a-5p, mmu-miR-669d-5p, mmu-miR-3089-5p, mmu-miR-590-3p, mmu-miR-669l-5p, mmu-miR-210-3p,
mmu-miR-149-5p, mmu-miR-669m-5p, mmu-miR-297b-3p, mmu-miR-466i-5p, mmu-miR-1a-3p, mmu-let-7b-5p, mmu-miR-665-3p, mmu-miR-99b-5p, mmu-miR-9-5p, mmu-miR-34b-5p, mmu-miR-466d-3p, mmu-miR-3473a, mmu-miR-125b-1-3p, mmu-miR-5135, mmu-miR-882, mmu-miR-150-5p, mmu-miR-27b-3p, mmu-miR-17-5p, mmu-miR-1943-5p, mmu-miR-34c-5p, mmu-miR-21a-5p, mmu-miR-5104, mmu-miR-24-2-5p, mmu-miR-501-5p, mmu-miR-30e-5p,
mmu-miR-671-5p, mmu-miR-298-5p, mmu-miR-344e-3p, mmu-miR-1192, mmu-miR-106b-5p, mmu-miR-804, mmu-miR-5107-5p, mmu-miR-466k, mmu-miR-3075-5p, mmu-miR-124-3p, mmu-miR-669a-5p, mmu-miR-466m-5p, mmu-miR-666-3p, mmu-miR-466a-3p, mmu-miR-181a-5p, mmu-miR-223-3p, mmu-miR-340-5p, mmu-miR-1199-5p, mmu-miR-467g, mmu-miR-24-3p, mmu-miR-23a-3p, mmu-miR-34a-5p, mmu-miR-3109-3p, mmu-miR-706, mmu-miR-490-3p,
mmu-miR-669p-5p, mmu-miR-505-3p, mmu-miR-1942, mmu-miR-541-5p, mmu-miR-148a-3p, mmu-miR-669f-3p, mmu-miR-410-3p, mmu-miR-539-5p, mmu-miR-3071-5p, mmu-miR-362-5p, mmu-miR-136-5p, mmu-miR-764-5p, mmu-miR-1195, mmu-miR-15a-5p, mmu-miR-365-3p, mmu-miR-3064-3p, mmu-miR-146a-3p, mmu-miR-3065-5p, mmu-miR-883b-5p, mmu-miR-339-5p, mmu-miR-28a-5p, mmu-miR-7b-5p, mmu-miR-301b-3p, mmu-miR-190a-5p, mmu-miR-2136,
mmu-miR-466h-5p, mmu-miR-188-5p, mmu-miR-466l-5p, mmu-miR-10b-5p, mmu-miR-709, mmu-miR-9-3p, mmu-miR-669m-3p, mmu-miR-324-3p, mmu-miR-466n-5p, mmu-miR-654-3p, mmu-miR-218-5p
